# WAY-611571

Organism: Homo sapiens
Source: Probes & Drugs

Targets (11):
- RORC (RAR related orphan receptor C): biochemical pActivity 5.28
- ALDH1A1 (aldehyde dehydrogenase 1 family member A1): biochemical pActivity 4.5
- KDM4E (lysine demethylase 4E): biochemical pActivity 4.55
- NPC1 (NPC intracellular cholesterol transporter 1): biochemical pActivity 6.15
- MAPT (microtubule associated protein tau): biochemical pActivity 5.15
- PHKA2 (phosphorylase kinase regulatory subunit alpha 2): biochemical pActivity 4.85
- PDLIM7 (PDZ and LIM domain 7): cellular pActivity 4.72
- PKM (pyruvate kinase M1/2): biochemical pActivity 4.75
- SMN1 (survival of motor neuron 1, telomeric): biochemical pActivity 6.4
- RAB9A (RAB9A, member RAS oncogene family): biochemical pActivity 6.2
- PVDQ: biochemical pActivity 5.37; cellular pActivity 4.14
